Organism: Homo sapiens
Source: miEAA, GO Annotations indirect mature

microRNAs (74):
- hsa-miR-125a-3p
- hsa-miR-3938
- hsa-miR-6780b-3p
- hsa-miR-764
- hsa-miR-378a-5p
- hsa-miR-6857-5p
- hsa-miR-203b-3p
- hsa-miR-6763-5p
- hsa-miR-6825-5p
- hsa-miR-208a-3p
- hsa-miR-939-5p
- hsa-miR-4300
- hsa-miR-4780
- hsa-miR-192-5p
- hsa-miR-208b-3p
- hsa-miR-5006-3p
- hsa-miR-4505
- hsa-miR-4489
- hsa-miR-3934-5p
- hsa-miR-6778-5p
- hsa-miR-5193
- hsa-miR-5001-5p
- hsa-miR-548u
- hsa-miR-920
- hsa-miR-4680-5p
- hsa-miR-450a-2-3p
- hsa-miR-6790-3p
- hsa-miR-4487
- hsa-miR-4731-5p
- hsa-miR-5591-5p
- hsa-miR-103a-3p
- hsa-miR-640
- hsa-miR-4260
- hsa-miR-2052
- hsa-miR-7158-3p
- hsa-miR-19a-5p
- hsa-miR-3150a-3p
- hsa-miR-4492
- hsa-miR-204-5p
- hsa-miR-6865-3p
- hsa-miR-211-5p
- hsa-miR-6791-5p
- hsa-miR-4755-5p
- hsa-miR-7106-5p
- hsa-miR-1343-5p
- hsa-miR-133a-3p
- hsa-miR-2110
- hsa-miR-6821-3p
- hsa-miR-4283
- hsa-miR-762
- hsa-miR-6810-5p
- hsa-miR-4270
- hsa-miR-186-3p
- hsa-miR-6726-5p
- hsa-miR-29a-3p
- hsa-miR-7161-5p
- hsa-miR-3147
- hsa-miR-19b-2-5p
- hsa-miR-4450
- hsa-miR-4667-3p
- hsa-miR-623
- hsa-miR-19b-1-5p
- hsa-miR-5787
- hsa-miR-4498
- hsa-miR-4441
- hsa-miR-6754-5p
- hsa-miR-8087
- hsa-miR-4635
- hsa-miR-4425
- hsa-miR-5572
- hsa-miR-16-5p
- hsa-miR-3175
- hsa-miR-185-3p
- hsa-miR-26b-5p

microRNA set: membrane depolarization during atrial cardiac muscle cell action potential (GO:0098912)
